Disease: hypomyelinating leukodystrophy 15
Species: Caenorhabditis elegans
Database: Alliance of Genome Resources disease annotations
Description: A hypomyelinating leukodystrophy characterized by onset of motor and cognitive impairment of variable severity in the first or second decade of life that has material basis in homozygous or compound heterozygous mutation in the EPRS1 gene on chromosome 1q41.
Identifier: DOID:0070398
Synonyms: EPRS1-RELATED CONDITION; HLD15
Parent terms: is a autosomal recessive disease; is a hypomyelinating leukodystrophy
Evidence codes: IEA electronic annotation

Associated genes (1):
- ears-1 (glutamate--tRNA ligase): implicated via orthology, IEA based on EPRS1 (Hsa)
